Compounds and their targets, DGIdb
Organism: Homo sapiens

AMPRELOXETINE: SLC6A4 (TTD); SLC6A2 (inhibitor; ChEMBL, TTD)
INDALPINE: SLC6A4 (inhibitor; ChEMBL)
CLOMIPRAMINE HYDROCHLORIDE: SLC6A4 (inhibitor; ChEMBL); AR (DTC); KCNH2 (DTC)
LEVOMILNACIPRAN HYDROCHLORIDE: SLC6A4 (inhibitor; ChEMBL); SLC6A2 (inhibitor; ChEMBL)
DESVENLAFAXINE FUMARATE: SLC6A4 (inhibitor; ChEMBL); SLC6A2 (inhibitor; ChEMBL)
MILNACIPRAN HYDROCHLORIDE: SLC6A4 (inhibitor; ChEMBL); SLC6A2 (inhibitor; ChEMBL)
LIAFENSINE: SLC6A4 (inhibitor; ChEMBL); SLC6A2 (inhibitor; ChEMBL); SLC6A3 (inhibitor; ChEMBL)
DAPOXETINE: SLC6A4 (inhibitor; ChEMBL, GuideToPharmacology, TdgClinicalTrial)
FLUVOXAMINE MALEATE: SLC6A4 (inhibitor; ChEMBL, TTD)
BICIFADINE: SLC6A4 (inhibitor; ChEMBL, TTD); SLC6A3 (inhibitor; ChEMBL); SLC6A2 (inhibitor; ChEMBL, TTD)
[3H]PAROXETINE: SLC6A4 (inhibitor; GuideToPharmacology)
NORZOTEPINE: SLC6A4 (inhibitor; GuideToPharmacology); SLC6A2 (inhibitor; GuideToPharmacology)
CHLORPHENTERMINE HYDROCHLORIDE: SLC6A4 (other/unknown; ChEMBL, TTD)
ALX 1393: SLC6A5 (inhibitor; GuideToPharmacology)
ALX 1405: SLC6A5 (inhibitor; GuideToPharmacology)
OPIRANSERIN: SLC6A5 (inhibitor; GuideToPharmacology)
ORG 25543: SLC6A5 (inhibitor; GuideToPharmacology)
GT-0198: SLC6A5 (inhibitor; GuideToPharmacology)
BITOPERTIN: SLC6A5 (inhibitor; GuideToPharmacology); SLC6A9 (inhibitor; ChEMBL, GuideToPharmacology)
LP-403812: SLC6A7 (inhibitor; GuideToPharmacology)
[3H](R)-NPTS: SLC6A9 (GuideToPharmacology)
[3H]GSK931145: SLC6A9 (GuideToPharmacology)
[3H]SB-733993: SLC6A9 (GuideToPharmacology)
[3H]NFPS: SLC6A9 (GuideToPharmacology)
[35S]ACPPB: SLC6A9 (GuideToPharmacology)
PMID29338548-Compound-26: SLC6A9 (TTD)
PMID29338548-Compound-29: SLC6A9 (TTD)
PMID29338548-Compound-31: SLC6A9 (TTD)
GlyT1 PET radiotracers: SLC6A9 (TTD)
JNJ-17305600: SLC6A9 (TTD)
DCCCyB: SLC6A9 (TTD)
PMID29338548-Compound-14: SLC6A9 (TTD)
PMID29338548-Compound-16: SLC6A9 (TTD)
PMID29338548-Compound-17: SLC6A9 (TTD)
PMID29338548-Compound-18: SLC6A9 (TTD)
PMID29338548-Compound-25: SLC6A9 (TTD)
PMID29338548-Compound-36: SLC6A9 (TTD)
PMID29338548-Compound-37: SLC6A9 (TTD)
PMID29338548-Compound-46: SLC6A9 (TTD)
PMID29338548-Compound-47: SLC6A9 (TTD)
